Organism: Schizosaccharomyces pombe
Source: Gene Ontology annotations
Aspect: biological process
Evidence codes: IBA biological aspect of ancestor

Genes annotated directly (1):
- ofd1 (2-oxoglutarate and Fe(2+) dioxygenase domain-containing protein 1): involved in, IBA

Further genes annotated to more specific terms (2):
- jmj1 (histone demethylase Jmj1)
- itt1 (ubiquitin-protein ligase E3)

GO term: regulation of translational termination
Any process that modulates the frequency, rate or extent of translational termination.
Identifier: GO:0006449
Parent terms: is a regulation of translation; is a regulation of protein-containing complex disassembly
Regulates: regulates translational termination
Child terms with annotated genes: positive regulation of translational termination (1); regulation of cytoplasmic translational termination (1)
